Organism: Homo sapiens
Source: miEAA, miRPathDB GO Biological process mature

microRNAs (10):
- hsa-miR-200b-3p
- hsa-miR-429
- hsa-miR-144-3p
- hsa-miR-30a-3p
- hsa-miR-125a-5p
- hsa-miR-184
- hsa-miR-668-3p
- hsa-miR-200c-3p
- hsa-miR-22-3p
- hsa-miR-206

microRNA set: regulation of myotube differentiation
